microRNA set: CYP3A5
Species: Homo sapiens
Database: miEAA, miRTarBase mature

microRNAs (17):
hsa-miR-504-3p hsa-miR-3690 hsa-miR-516a-3p hsa-miR-7162-5p hsa-miR-6833-3p hsa-miR-4768-5p hsa-miR-6809-3p hsa-miR-122-5p hsa-miR-3191-5p hsa-miR-2115-5p hsa-miR-3161 hsa-miR-335-5p hsa-miR-599 hsa-miR-516b-3p hsa-miR-4254 hsa-miR-4438 hsa-miR-6728-3p
